# epilepsy, idiopathic generalized, susceptibility to, 10

Organism: Homo sapiens
Source: GenCC gene-disease validity submissions

Genes (1):
- GABRD (gamma-aminobutyric acid type A receptor subunit delta): limited (autosomal dominant, Ambry Genetics); limited (autosomal dominant, Labcorp Genetics (formerly Invitae)) PMID:15115768 PMID:16023832; strong (autosomal dominant, PanelApp Australia) PMID:15115768 PMID:34633442

Identifier: MONDO:0013103
